Organism: Homo sapiens
Source: Probes & Drugs

Targets (8):
- AURKB (aurora kinase B): biochemical pActivity 8.3; cellular pActivity 6.76
- CHEK1 (checkpoint kinase 1): biochemical pActivity 7.07
- CDK2 (cyclin dependent kinase 2): biochemical pActivity 4.82
- FLT3 (fms related receptor tyrosine kinase 3): biochemical pActivity 8.7
- KDR (kinase insert domain receptor): biochemical pActivity 7.92
- AURKA (aurora kinase A): biochemical pActivity 8.4; cellular pActivity 6.95
- SRC (SRC proto-oncogene, non-receptor tyrosine kinase): biochemical pActivity 6.6
- GSK3B (glycogen synthase kinase 3 beta): biochemical pActivity 5.11

Compound: AKI-001
